3alpha,7alpha,12alpha-trihydroxy-5beta-cholest-24-enoyl-CoA hydratase activity
Mus musculus, Gene Ontology annotations

Catalysis of the reaction: (24R,25R)-3alpha,7alpha,12alpha,24-tetrahydroxy-5beta-cholestanoyl-CoA = (24E)-3alpha,7alpha,12alpha-trihydroxy-5beta-cholest-24-enoyl-CoA + H2O.

Identifier: GO:0033989
Parent terms: is a hydro-lyase activity
Aspect: molecular function
Evidence codes: IEA electronic annotation

Genes annotated directly (1):
- Hsd17b4 (hydroxysteroid (17-beta) dehydrogenase 4): enables, IEA
